GO term: polytene chromosome
Species: Xenopus tropicalis
Database: Gene Ontology annotations
Description: A type of chromosome in a polyploid cell, formed when multiple copies of homologous chromosomes are aligned side by side to give a giant chromosome in which distinct chromosome bands are readily visible.
Identifier: GO:0005700
Parent terms: is a chromosome
Aspect: cellular component
Evidence codes: IBA biological aspect of ancestor

Genes annotated directly (1):
- kmt5a (lysine methyltransferase 5A): is active in, IBA
